# Displacement of intervertebral disc

Organism: Homo sapiens
Source: Enrichr library PheWeb 2019
Set type: genes mapped to variants associated with a trait
Resource: http://pheweb.sph.umich.edu/

Genes (17):
- KCNB2 (potassium voltage-gated channel subfamily B member 2)
- DGAT2L6 (diacylglycerol O-acyltransferase 2 like 6)
- BORCS6 (BLOC-1 related complex subunit 6)
- NR1I3 (nuclear receptor subfamily 1 group I member 3)
- KIAA0087 (KIAA0087 lncRNA)
- PCP4L1 (Purkinje cell protein 4 like 1)
- EDIL3 (EGF like and discoidin domains 3)
- PRLHR (prolactin releasing hormone receptor)
- ATIC (5-aminoimidazole-4-carboxamide ribonucleotide formyltransferase/IMP cyclohydrolase)
- ERC2 (ELKS/RAB6-interacting/CAST family member 2)
- TNFSF11 (TNF superfamily member 11)
- PIK3C3 (phosphatidylinositol 3-kinase catalytic subunit type 3)
- NUBPL (NUBP iron-sulfur cluster assembly factor, mitochondrial)
- RASGRF2 (Ras protein specific guanine nucleotide releasing factor 2)
- PCDH7 (protocadherin 7)
- RAB5B (RAB5B, member RAS oncogene family)
- FN1 (fibronectin 1)
